# Cul4B-RING E3 ubiquitin ligase complex

Organism: Mus musculus
Source: Gene Ontology annotations
Aspect: cellular component
Evidence codes: IBA biological aspect of ancestor; IDA direct assay; IEA electronic annotation; ISO sequence orthology; ISS sequence or structural similarity

A ubiquitin ligase complex in which a cullin from the Cul4B subfamily and a RING domain protein form the catalytic core; substrate specificity is conferred by unknown subunits.

Genes annotated directly (7):
- Dtl (denticleless E3 ubiquitin protein ligase): part of, ISS; IEA; ISO
- Wdr77 (WD repeat domain 77): part of, IDA PMID:35197566
- Wdtc1 (WD and tetratricopeptide repeats 1): part of, IEA; ISO
- Ddb1 (damage specific DNA binding protein 1): part of, ISO; ISS; IEA
- Cul4b (cullin 4B): part of, IDA PMID:35197566; ISO; ISS; IBA; 1 more
- Rbx1 (ring-box 1): part of, ISS; IEA; ISO
- Ddb2 (damage specific DNA binding protein 2): part of, IEA; ISO

Identifier: GO:0031465
Synonyms: cullin-RING ligase 4B
Parent terms: is a Cul4-RING E3 ubiquitin ligase complex
